signaling receptor activity
Saccharomyces cerevisiae S288C, Gene Ontology annotations

Receiving a signal and transmitting it in the cell to initiate a change in cell activity. A signal is a physical entity or change in state that is used to transfer information in order to trigger a response.

Identifier: GO:0038023
Synonyms: receptor activity involved in signal transduction; signalling receptor activity
Parent terms: is a molecular transducer activity
Child terms with annotated genes: peptide receptor activity (2); transmembrane signaling receptor activity (14)
Aspect: molecular function
Evidence codes: IBA biological aspect of ancestor

Genes annotated directly: enables, IBA (4):
- IZH1 (PAQR-type receptor)
- IZH2 (PAQR-type receptor)
- IZH3 (Izh3p)
- IZH4 (Izh4p)

Further genes annotated to more specific terms (14):
SKG6, GPR1, WSC3, SHO1, STE3, HKR1, SLG1, SLN1, AXL2, STE2, WSC4, WSC2, MSB2, MID2
